Organism: Bos taurus
Source: Gene Ontology annotations
Aspect: cellular component
Evidence codes: IEA electronic annotation; ISS sequence or structural similarity

Genes annotated directly (1):
- MT3 (metallothionein 3): located in, ISS; IEA

Genes annotated directly: located in, IEA (8):
- HTT (huntingtin)
- WDFY3 (WD repeat and FYVE domain containing 3)
- HAP1 (huntingtin associated protein 1)
- SNCA (synuclein alpha)
- BAG5 (BAG cochaperone 5)
- SQSTM1 (sequestosome 1)
- HDAC6 (histone deacetylase 6)
- GYS1 (glycogen synthase 1)

Further genes annotated to more specific terms (18):
UBQLN1, LRRK2, EPS15, RANBP2, ARIH1, NUP98, SLF1, PSEN1, NBN, PABPN1, NUP153, ATXN1, ATXN3, RAD18, TPR, PICALM, RNF32, GPX1

GO term: inclusion body
A discrete intracellular part formed of aggregated molecules such as proteins or other biopolymers.
Identifier: GO:0016234
Parent terms: is a intracellular anatomical structure
Child terms with annotated genes: aggresome (5); nuclear inclusion body (10); Lewy body (4); neurofibrillary tangle (1)
